Organism: Homo sapiens
Source: Harmonizome
Proteins participating in complexes by manual literature curation

## TBP-TAF complex
Genes: TAF1A, TAF1B, TAF1C, TBP

## RANBPM-Muskelin-TWA1-HSMpp8 complex
Genes: GID8, MKLN1, MPHOSPH8, RANBP9

## FARP2-NRP1-PlexinA1 complex
Genes: FARP2, NRP1, PLXNA1

## Mi-2/NuRD-MTA2 complex
Genes: BCL6, HDAC1, MBD3, MTA2, MTA3

## SNARE complex (VAMP2, SNAP25, STX1a, CPLX2)
A SNARE complex that contains synaptobrevin 2 (VAMP2), SNAP-25, syntaxin 1a, and complexin II (or orthologs thereof). (Gene Ontology, GO_0070033)
Genes: CPLX2, SNAP25, STX1A, VAMP2

## Prune-Gelsolin complex
Genes: GSN, PRUNE1

## CTF8-DCC1 subcomplex
Genes: CHTF8, DSCC1

## TRF2-Ku complex
Genes: TERF2, XRCC5, XRCC6

## NR3C2-UBC9-SRC-1 complex
Genes: NCOA1, NR3C2, UBE2I

## CD20-LCK-FYN-p75/80 complex
Genes: FYN, LCK, MS4A1

## ITGAV-ITGB3-SPP1 complex
A protein complex that consists of an alphav-beta3 integrin complex bound to osteopontin. (Gene Ontology, GO_0070029)
Genes: ITGAV, ITGB3, SPP1

## Elongator holo complex
Genes: ELP2, ELP3, ELP4, ELP1

## BMP2-BRIA complex
Genes: BMP2, BMP4, BMPR1A

## FAS-FADD-CASP8 complex
Genes: CASP8, FADD, FAS

## NK-3-Groucho complex
Genes: TLE2, TLE3, TLE4

## cRET-Shc-Grb2-Gab2-P85PI3K-Shp2 complex
Genes: GAB2, GRB2, PIK3R1, PTPN11, RET, SHC1

## mTORC2 complex (mTOR/FRAP1, LST8, mAVO3/RICTOR)
Genes: MLST8, MTOR, RICTOR

## Nfatc2ip-Prmt1
Genes: NFATC2, NFATC2IP, PRMT1

## Pkhd1-Pkd2 complex
Genes: PKD2, PKHD1

## PAR3-PAR6-PALS1 complex
Genes: PALS1, PARD3, PARD6A

## EED-EZH polycomb complex
Genes: EED, EZH2

## IPO13-RBM8A-MAGOH complex
Genes: IPO13, MAGOH, RBM8A

## Sh3kbp1-Cblb-Pdgfrb complex
Genes: CBLB, PDGFRB, SH3KBP1

## ITGA5-ITGB1-FN1-TGM2 complex
A protein complex that consists of an alpha5-beta1 integrin complex bound to fibronectin and tissue transglutaminase. (Gene Ontology, GO_0071093)
Genes: FN1, ITGA5, ITGB1, TGM2

## p14-Mp1-MEK1 complex
Genes: LAMTOR2, LAMTOR3, MAP2K1

## Tripeptidyl peptidase
Genes: TPP2

## ITGB3-ITGAV-VTN complex
Genes: ITGAV, ITGB3, VTN

## MT1-MMP-claudin-1 complex
Genes: CLDN1, MMP14

## Ets2-Smarca4-Smarcb1-Smarce1 complex
Genes: ETS2, SMARCA4, SMARCB1, SMARCE1

## E2F4-p107-cyclinA complex
Genes: CCNA2, E2F4, RBL1


Collection: CORUM Protein Complexes
